Phenotype: Compensatory chin elevation
Species: Homo sapiens
Database: Human Phenotype Ontology gene annotations
Description: A tendency to hold the chin elevated by about 20 to 30 degrees to compensate for a limitation of eye movement.
Identifier: HP:0001477
Synonyms: Compensatory head tilt/chin elevation
Parent terms: is a Compensatory head posture

Genes with this phenotype in their diseases (7):
- TUBB3 (tubulin beta 3 class III): Congenital fibrosis of extraocular muscles (ORPHA:45358, frequent); fibrosis of extraocular muscles, congenital, 3A, with or without extraocular involvement (OMIM:600638)
- AHR (aryl hydrocarbon receptor): foveal hypoplasia 3 (OMIM:620958, 2/4)
- COL25A1 (collagen type XXV alpha 1 chain): Congenital fibrosis of extraocular muscles (ORPHA:45358, frequent)
- KIF21A (kinesin family member 21A): Congenital fibrosis of extraocular muscles (ORPHA:45358, frequent); congenital fibrosis of extraocular muscles type 1 (OMIM:135700)
- PHOX2A (paired like homeobox 2A): Congenital fibrosis of extraocular muscles (ORPHA:45358, frequent)
- TUBB2B (tubulin beta 2B class IIb): Congenital fibrosis of extraocular muscles (ORPHA:45358, frequent)
- TUBA1A (tubulin alpha 1a): Congenital fibrosis of extraocular muscles (ORPHA:45358, frequent)
